Relations of Homo sapiens PTBP3 in curated interaction databases, through Pathway Commons

PTBP3 interacts with ABL1 (IntAct) [PMID 22575643]; ACTR1A (IntAct) [PMID 22575643]; ADGRV1 (IntAct) [PMID 22575643]; AGO2 (BioGRID) [PMID 35136024]; AIMP2 (IntAct) [PMID 22575643]; ALYREF (IntAct) [PMID 22575643]; ANAPC10 (IntAct) [PMID 22575643]; ANXA2 (IntAct) [PMID 22575643]; AP3B1 (IntAct) [PMID 22575643]; APC (IntAct) [PMID 22575643]; APOO (BioGRID) [PMID 32877691]; APP (BioGRID) [PMID 21832049]; ARCN1 (IntAct) [PMID 22575643]; ARHGEF17 (IntAct) [PMID 22575643]; ARHGEF2 (IntAct) [PMID 22575643]; ARL1 (IntAct) [PMID 22575643]; ARL8B (IntAct) [PMID 22575643]; ASF1A (IntAct) [PMID 22575643]; ASH2L (IntAct) [PMID 22575643]; ATG16L1 (BioGRID) [PMID 30196744]; AXIN1 (IntAct) [PMID 22575643]; BACH1 (IntAct) [PMID 22575643]; BAG2 (BioGRID) [PMID 33961781]; BANF1 (IntAct) [PMID 22575643]; BBS9 (IntAct) [PMID 22575643].
PTBP3 interacts with BCAS2 (IntAct) [PMID 22575643]; BCL7C (IntAct) [PMID 22575643]; BET1 (IntAct) [PMID 22575643]; BMI1 (IntAct/BioGRID) [PMID 24457600, 34316702]; BRD7 (BioGRID) [PMID 30940648]; C1RL (BioGRID) [PMID 33961781]; C1orf35 (IntAct) [PMID 22575643]; C9orf78 (BioGRID) [PMID 35241646]; CAD (IntAct) [PMID 22575643]; CALU (BioGRID) [PMID 22939629]; CAMSAP2 (IntAct) [PMID 22575643]; CAMSAP3 (IntAct) [PMID 22575643]; CAPZB (BioGRID) [PMID 35271311]; CAVIN3 (BioGRID) [PMID 22939629]; CCDC59 (IntAct) [PMID 22575643]; CCDC77 (IntAct) [PMID 22575643]; CCNT1 (IntAct) [PMID 22575643]; CCR1 (BioGRID) [PMID 33961781]; CCT8L2 (BioGRID) [PMID 33961781]; CD2BP2 (BioGRID) [PMID 34133714]; CDC14A (IntAct) [PMID 22575643]; CDC23 (IntAct) [PMID 22575643]; CDC42 (IntAct) [PMID 22575643]; CDC42EP1 (IntAct) [PMID 22575643]; CDC5L (IntAct/BioGRID) [PMID 20467437].
PTBP3 interacts with CDH2 (BioGRID) [PMID 22939629]; CDK17 (IntAct) [PMID 22575643]; CDK2 (IntAct) [PMID 22575643]; CELF1 (IntAct/BioGRID) [PMID 22575643, 29395067]; CELF2 (IntAct) [PMID 22575643]; CEP55 (IntAct) [PMID 22575643]; CFL1 (IntAct) [PMID 22575643]; CHAF1A (IntAct) [PMID 22575643]; CHEK1 (BioGRID) [PMID 26344197]; CIAO2A (BioGRID) [PMID 33961781]; CIT (BioGRID) [PMID 31586073]; CIZ1 (BioGRID) [PMID 33961781]; CLASP1 (IntAct) [PMID 22575643]; CLASP2 (IntAct) [PMID 22575643]; CLASRP (BioGRID) [PMID 33961781]; CLK3 (BioGRID) [PMID 33961781]; CLPP (BioGRID) [PMID 32628020]; CMTR1 (BioGRID) [PMID 30320910]; COA5 (IntAct) [PMID 22575643]; COIL (BioGRID) [PMID 34079125]; COL1A1 (IntAct) [PMID 22575643]; COPB2 (BioGRID) [PMID 35271311]; COPE (BioGRID) [PMID 35271311]; COX5B (IntAct) [PMID 22575643]; CPSF6 (IntAct) [PMID 22575643].
PTBP3 interacts with CROCC (IntAct) [PMID 22575643]; CSE1L (IntAct) [PMID 22575643]; CSNK1A1 (IntAct) [PMID 22575643]; CSNK1D (IntAct) [PMID 22575643]; CSNK1E (IntAct) [PMID 22575643]; CTNNA1 (IntAct) [PMID 22575643]; CTNNB1 (IntAct) [PMID 22575643]; CTPS1 (IntAct) [PMID 22575643]; CUL2 (IntAct) [PMID 22575643]; D2HGDH (BioGRID) [PMID 33961781]; DAZAP1 (IntAct) [PMID 22575643]; DAZL (BioGRID) [PMID 29395067]; DCAF4 (BioGRID) [PMID 37689310]; DDX24 (BioGRID) [PMID 33961781]; DDX27 (BioGRID) [PMID 33961781]; DES (IntAct) [PMID 22575643]; DIAPH3 (IntAct) [PMID 22575643]; DNAJA2 (IntAct) [PMID 22575643]; DNAJC9 (IntAct) [PMID 22575643]; DPF2 (BioGRID) [PMID 28533407]; DYNLL2 (IntAct) [PMID 22575643]; E2F4 (BioGRID) [PMID 35253629]; EEF1AKMT3 (BioGRID) [PMID 33961781]; EIF4A3 (BioGRID) [PMID 29395067]; EIF4G2 (IntAct) [PMID 22575643].
PTBP3 interacts with ELAVL1 (IntAct/BioGRID) [PMID 19322201, 22575643, 29395067]; ELAVL2 (BioGRID) [PMID 33961781]; ENKD1 (IntAct) [PMID 22575643]; ERI2 (IntAct) [PMID 22575643]; ESR1 (BioGRID) [PMID 23403292, 33731348]; ESR2 (BioGRID) [PMID 29509190]; ESS2 (IntAct) [PMID 22575643]; FAM110B (IntAct) [PMID 22575643]; FAM120A (BioGRID) [PMID 33961781]; FAM120C (BioGRID) [PMID 29395067]; FAM83D (IntAct) [PMID 22575643]; FAM83H (IntAct) [PMID 22575643]; FIP1L1 (IntAct) [PMID 22575643]; FIS1 (IntAct) [PMID 22575643]; FLII (IntAct) [PMID 22575643]; FLYWCH1 (IntAct) [PMID 22575643]; FRG1 (IntAct) [PMID 22575643]; FTSJ1 (IntAct) [PMID 17353931]; FTSJ3 (BioGRID) [PMID 33961781]; FYTTD1 (IntAct/BioGRID) [PMID 22575643, 33961781]; G3BP1 (BioGRID) [PMID 26777405]; GATAD2A (IntAct) [PMID 22575643]; GCN1 (IntAct) [PMID 22575643]; GFAP (IntAct) [PMID 22575643]; GIPC1 (IntAct) [PMID 22575643].
PTBP3 interacts with GNL2 (BioGRID) [PMID 33961781]; GNL3L (IntAct) [PMID 22575643]; GRIA4 (IntAct) [PMID 22575643]; GSK3B (IntAct) [PMID 22575643]; GSTP1 (IntAct) [PMID 22575643]; GTSE1 (IntAct) [PMID 22575643]; H1-3 (IntAct) [PMID 22575643]; H1-4 (IntAct) [PMID 22575643]; HDLBP (BioGRID) [PMID 36244648]; HERC1 (IntAct) [PMID 22575643]; HEY1 (IntAct) [PMID 22575643]; HIKESHI (IntAct) [PMID 22575643]; HIRA (IntAct) [PMID 22575643]; HLTF (IntAct) [PMID 22575643]; HMGB1 (IntAct) [PMID 22575643]; HMMR (IntAct) [PMID 22575643]; HNRNPA1 (IntAct) [PMID 22575643]; HNRNPC (BioGRID) [PMID 33961781]; HNRNPF (IntAct) [PMID 22575643]; HNRNPH1 (IntAct) [PMID 22575643]; HNRNPUL1 (IntAct) [PMID 22575643]; HOXA9 (IntAct) [PMID 22575643]; HOXB9 (IntAct) [PMID 22575643]; HOXC8 (IntAct) [PMID 22575643]; HOXC9 (IntAct) [PMID 22575643].
PTBP3 interacts with HSD17B4 (IntAct) [PMID 22575643]; HSP90AA1 (IntAct) [PMID 22575643]; HSPA1A (IntAct) [PMID 22575643]; HSPA1B (IntAct) [PMID 22575643]; HSPB1 (IntAct) [PMID 22575643]; IER3IP1 (IntAct) [PMID 22575643]; IFI35 (BioGRID) [PMID 33961781]; IGF2BP2 (BioGRID) [PMID 29395067]; ILF2 (BioGRID) [PMID 22939629]; ILF3 (BioGRID) [PMID 22939629]; INS (BioGRID) [PMID 32457219]; IPO5 (IntAct) [PMID 22575643]; IQCB1 (IntAct) [PMID 22575643]; IQGAP3 (IntAct) [PMID 22575643]; KIF14 (BioGRID) [PMID 31586073]; KIF20A (BioGRID) [PMID 31586073]; KLF16 (IntAct) [PMID 22575643]; KLHL40 (IntAct) [PMID 22575643]; LAGE3 (IntAct) [PMID 22575643]; LARP1B (BioGRID) [PMID 33961781]; LARS1 (IntAct) [PMID 22575643]; LDHB (IntAct) [PMID 22575643]; LENG1 (IntAct) [PMID 22575643]; LGALSL (BioGRID) [PMID 35831314]; LINC00624 (BioGRID) [PMID 36252997].
PTBP3 interacts with LRRFIP2 (IntAct) [PMID 22575643]; LSM14A (IntAct) [PMID 22575643]; LSM2 (IntAct) [PMID 22575643]; MAGOH (IntAct) [PMID 22575643]; MAP2 (IntAct) [PMID 22575643]; MAP7D2 (IntAct) [PMID 22575643]; MAPT (IntAct) [PMID 26269332]; MARCKS (IntAct) [PMID 22575643]; MARK2 (IntAct) [PMID 22575643]; MATR3 (IntAct/BioGRID) [PMID 22575643, 26496610, 29511296, 29884807, 33961781]; MAZ (IntAct) [PMID 22575643]; MED30 (IntAct) [PMID 22575643]; MED8 (IntAct) [PMID 22575643]; MIR1-1 (BioGRID) [PMID 28431233]; MIR1-2 (BioGRID) [PMID 28431233]; MIR106A (BioGRID) [PMID 28431233]; MIR106B (BioGRID) [PMID 28431233]; MIR107 (BioGRID) [PMID 28431233]; MIR10B (BioGRID) [PMID 28431233]; MIR122 (BioGRID) [PMID 28431233]; MIR128-1 (BioGRID) [PMID 28431233]; MIR138-1 (BioGRID) [PMID 28431233]; MIR138-2 (BioGRID) [PMID 28431233]; MIR140 (BioGRID) [PMID 28431233]; MIR141 (BioGRID) [PMID 28431233].
PTBP3 interacts with MIR143 (BioGRID) [PMID 28431233]; MIR145 (BioGRID) [PMID 28431233]; MIR155 (BioGRID) [PMID 28431233]; MIR15B (BioGRID) [PMID 28431233]; MIR16-1 (BioGRID) [PMID 28431233]; MIR16-2 (BioGRID) [PMID 28431233]; MIR17 (BioGRID) [PMID 28431233]; MIR18A (BioGRID) [PMID 28431233]; MIR18B (BioGRID) [PMID 28431233]; MIR199A1 (BioGRID) [PMID 28431233]; MIR199A2 (BioGRID) [PMID 28431233]; MIR19A (BioGRID) [PMID 28431233]; MIR19B1 (BioGRID) [PMID 28431233]; MIR19B2 (BioGRID) [PMID 28431233]; MIR200A (BioGRID) [PMID 28431233]; MIR200B (BioGRID) [PMID 28431233]; MIR200C (BioGRID) [PMID 28431233]; MIR205 (BioGRID) [PMID 28431233]; MIR206 (BioGRID) [PMID 28431233]; MIR20A (BioGRID) [PMID 28431233]; MIR20B (BioGRID) [PMID 28431233]; MIR21 (BioGRID) [PMID 28431233]; MIR221 (BioGRID) [PMID 28431233]; MIR222 (BioGRID) [PMID 28431233]; MIR25 (BioGRID) [PMID 28431233].
PTBP3 interacts with MIR29A (BioGRID) [PMID 28431233]; MIR29B1 (BioGRID) [PMID 28431233]; MIR29B2 (BioGRID) [PMID 28431233]; MIR29C (BioGRID) [PMID 28431233]; MIR31 (BioGRID) [PMID 28431233]; MIR34A (BioGRID) [PMID 28431233]; MIR34B (BioGRID) [PMID 28431233]; MIR34C (BioGRID) [PMID 28431233]; MIR363 (BioGRID) [PMID 28431233]; MIR429 (BioGRID) [PMID 28431233]; MIR451A (BioGRID) [PMID 28431233]; MIR7-2 (BioGRID) [PMID 28431233]; MIR92A1 (BioGRID) [PMID 28431233]; MIR92A2 (BioGRID) [PMID 28431233]; MIR93 (BioGRID) [PMID 28431233]; MIR98 (BioGRID) [PMID 28431233]; MIRLET7C (BioGRID) [PMID 28431233]; MKI67 (IntAct) [PMID 22575643]; MKRN2 (BioGRID) [PMID 33961781]; MOV10 (BioGRID) [PMID 29395067]; MPHOSPH10 (BioGRID) [PMID 33961781]; MSANTD4 (IntAct) [PMID 22575643]; MSH6 (IntAct) [PMID 22575643]; MSX1 (IntAct) [PMID 22575643]; MYBBP1A (IntAct) [PMID 22575643].
PTBP3 interacts with MYH10 (IntAct) [PMID 22575643]; MYH2 (IntAct) [PMID 22575643]; MYL12A (IntAct) [PMID 22575643]; MYL6 (IntAct) [PMID 22575643]; MZT2B (IntAct) [PMID 22575643]; NACA (IntAct) [PMID 22575643]; NARF (IntAct) [PMID 22575643]; NCBP2 (BioGRID) [PMID 29395067]; NCBP3 (BioGRID) [PMID 33961781]; NCOA5 (BioGRID) [PMID 33961781]; NCOR1 (IntAct) [PMID 22575643]; NEFM (IntAct) [PMID 22575643]; NENF (BioGRID) [PMID 22939629]; NIP7 (BioGRID) [PMID 33961781]; NMNAT2 (BioGRID) [PMID 33961781]; NOL8 (IntAct) [PMID 22575643]; NOTCH1 (IntAct/BioGRID) [PMID 23022380]; NR2C2 (BioGRID) [PMID 30463901]; NUP155 (IntAct) [PMID 22575643]; NUP50 (IntAct) [PMID 22575643]; OGT (IntAct) [PMID 22575643]; OTUD4 (IntAct) [PMID 22575643]; PABPC5 (BioGRID) [PMID 33961781]; PCBP1 (BioGRID) [PMID 27684187]; PCM1 (IntAct) [PMID 22575643].
PTBP3 interacts with PCMTD2 (IntAct) [PMID 22575643]; PDCD6 (IntAct) [PMID 22575643]; PDCD7 (IntAct) [PMID 22575643]; PHAX (BioGRID) [PMID 33961781]; PHF5A (IntAct) [PMID 22575643]; PICALM (BioGRID) [PMID 35831314]; PIMREG (IntAct) [PMID 22575643]; PLEC (IntAct) [PMID 22575643]; PLEKHA4 (BioGRID) [PMID 31091453]; PLS3 (IntAct) [PMID 22575643]; POLR2A (IntAct) [PMID 22575643]; PPHLN1 (BioGRID) [PMID 33961781]; PPIE (BioGRID) [PMID 27684187]; PPIH (IntAct) [PMID 22575643]; PPIL1 (IntAct) [PMID 22575643]; PPWD1 (BioGRID) [PMID 26344197]; PRC1 (IntAct/BioGRID) [PMID 22575643, 31586073]; PRKN (BioGRID) [PMID 35256949]; PRKRA (BioGRID) [PMID 33961781]; PRMT1 (IntAct) [PMID 22575643]; PRPF19 (IntAct) [PMID 22575643]; PRPF3 (IntAct) [PMID 22575643]; PRPF31 (IntAct) [PMID 22575643]; PRR3 (BioGRID) [PMID 33961781]; PSG11 (BioGRID) [PMID 33961781].
PTBP3 interacts with PTBP1 (IntAct/BioGRID) [PMID 22575643, 34133714]; PTBP2 (IntAct) [PMID 22575643]; PUF60 (IntAct) [PMID 22575643]; PUM1 (IntAct/BioGRID) [PMID 22575643, 29395067]; PUM2 (BioGRID) [PMID 33961781]; RAB10 (IntAct) [PMID 22575643]; RAB1A (IntAct) [PMID 22575643]; RAB23 (IntAct) [PMID 22575643]; RAB8B (IntAct) [PMID 22575643]; RABAC1 (IntAct) [PMID 22575643]; RAC3 (IntAct) [PMID 22575643]; RAE1 (IntAct) [PMID 22575643]; RAF1 (BioGRID) [PMID 36244648]; RALY (IntAct/BioGRID) [PMID 22575643, 33961781]; RAN (IntAct) [PMID 22575643]; RB1CC1 (IntAct) [PMID 22575643]; RBFOX2 (IntAct) [PMID 22575643]; RBM14 (IntAct) [PMID 22575643]; RBM28 (BioGRID) [PMID 33961781]; RBM39 (IntAct) [PMID 22575643]; RBM4 (IntAct) [PMID 22575643]; RBM45 (BioGRID) [PMID 33961781]; RBM47 (BioGRID) [PMID 29395067]; RBMS1 (IntAct/BioGRID) [PMID 22575643, 29395067]; RBMXL1 (BioGRID) [PMID 33961781].
PTBP3 interacts with RBPMS (BioGRID) [PMID 34133714]; RC3H1 (BioGRID) [PMID 35831314]; RCBTB1 (IntAct) [PMID 22575643]; RER1 (IntAct) [PMID 22575643]; RNPC3 (IntAct) [PMID 22575643]; RPL11 (IntAct) [PMID 22575643]; RPL30 (IntAct) [PMID 22575643]; RPL35A (IntAct) [PMID 22575643]; RPL38 (IntAct) [PMID 22575643]; RPL9 (IntAct) [PMID 22575643]; RPL9P7 (IntAct) [PMID 22575643]; RPL9P8 (IntAct) [PMID 22575643]; RPRD1A (IntAct) [PMID 22575643]; RPS10 (IntAct) [PMID 22575643]; RPS11 (IntAct) [PMID 22575643]; RPS14 (IntAct) [PMID 22575643]; RPS19BP1 (IntAct) [PMID 22575643]; RPS27 (IntAct) [PMID 22575643]; RPS28 (IntAct) [PMID 22575643]; RPS2P32 (BioGRID) [PMID 33961781]; RPS4X (IntAct) [PMID 22575643]; RPS7 (IntAct) [PMID 22575643]; RRP36 (IntAct) [PMID 22575643]; RSL1D1 (BioGRID) [PMID 33961781]; SACS (IntAct) [PMID 22575643].
PTBP3 interacts with SCN3A (IntAct) [PMID 22575643]; SEC16A (IntAct) [PMID 22575643]; SEC24B (IntAct) [PMID 22575643]; SEPTIN9 (IntAct) [PMID 22575643]; SERBP1 (BioGRID) [PMID 33961781]; SERPINE1 (IntAct) [PMID 22575643]; SETX (IntAct) [PMID 22575643]; SF3A1 (IntAct) [PMID 22575643]; SF3B1 (IntAct) [PMID 22575643]; SF3B2 (IntAct/BioGRID) [PMID 22575643, 33961781]; SF3B5 (IntAct) [PMID 22575643]; SKA3 (IntAct) [PMID 22575643]; SLC25A21-AS1 (BioGRID) [PMID 36717926]; SLC25A31 (BioGRID) [PMID 33961781]; SMARCA5 (IntAct) [PMID 22575643]; SMARCB1 (IntAct) [PMID 22575643]; SNAP29 (IntAct) [PMID 22575643]; SNRNP35 (IntAct) [PMID 22575643]; SNRNP48 (IntAct) [PMID 22575643]; SNRPA (IntAct) [PMID 22575643]; SNRPE (IntAct) [PMID 22575643]; SNX3 (IntAct) [PMID 22575643]; SOX2 (BioGRID) [PMID 34732716]; SRI (IntAct) [PMID 22575643]; SRP19 (IntAct) [PMID 22575643].
PTBP3 interacts with SRRM1 (IntAct/BioGRID) [PMID 22575643, 33961781]; SSBP1 (IntAct) [PMID 22575643]; SSRP1 (IntAct) [PMID 22575643]; STAU1 (BioGRID) [PMID 33961781, 36232890]; STAU2 (BioGRID) [PMID 33961781]; STIP1 (IntAct) [PMID 22575643]; SUGP2 (IntAct/BioGRID) [PMID 22575643, 33961781]; SULT1C4 (BioGRID) [PMID 33961781]; SUPT16H (IntAct) [PMID 22575643]; TAF15 (IntAct) [PMID 22575643]; TARDBP (IntAct) [PMID 22575643]; TAS2R39 (BioGRID) [PMID 33961781]; TCF20 (IntAct) [PMID 22575643]; TENT4A (IntAct) [PMID 22575643]; TERF2 (IntAct) [PMID 22575643]; TEX15 (IntAct) [PMID 22575643]; TF (IntAct) [PMID 22575643]; TFCP2 (IntAct) [PMID 22575643]; THOC2 (IntAct) [PMID 22575643]; TIA1 (IntAct) [PMID 22575643]; TIMM44 (IntAct) [PMID 22575643]; TMED10 (IntAct) [PMID 22575643]; TMEM33 (IntAct) [PMID 22575643]; TMPO (IntAct) [PMID 22575643]; TMTC2 (IntAct) [PMID 22575643].
PTBP3 interacts with TNKS1BP1 (IntAct) [PMID 22575643]; TNPO1 (IntAct) [PMID 22575643]; TNPO2 (IntAct) [PMID 22575643]; TNRC6C (IntAct) [PMID 22575643]; TOPBP1 (IntAct) [PMID 22575643]; TP53 (IntAct) [PMID 22575643]; TRIM11 (BioGRID) [PMID 33961781]; TRIM21 (IntAct) [PMID 22575643]; TRIM33 (IntAct) [PMID 22575643]; TRIM50 (BioGRID) [PMID 28431233]; TRIM67 (BioGRID) [PMID 36215168]; TRIP11 (IntAct) [PMID 22575643]; TUBA1A (IntAct) [PMID 22575643]; TUBA1C (IntAct) [PMID 22575643]; TUBB (IntAct) [PMID 22575643]; TXN (IntAct) [PMID 22575643]; TXN2 (BioGRID) [PMID 22939629]; UBXN6 (BioGRID) [PMID 33961781]; UGT1A8 (BioGRID) [PMID 33961781]; UNC45A (IntAct) [PMID 22575643]; UPF1 (IntAct/BioGRID) [PMID 22575643, 33961781]; UPF2 (IntAct) [PMID 22575643]; VAT1 (IntAct) [PMID 22575643]; VIPAS39 (IntAct) [PMID 22575643]; VPS33B (IntAct) [PMID 22575643].
PTBP3 interacts with WDR41 (IntAct) [PMID 22575643]; WDR48 (IntAct) [PMID 22575643]; XIRP1 (IntAct) [PMID 22575643]; XPC (IntAct) [PMID 22575643]; XPO1 (IntAct) [PMID 22575643]; XPO5 (IntAct) [PMID 22575643]; XRCC5 (IntAct) [PMID 22575643]; XRCC6 (IntAct) [PMID 22575643]; XRN2 (BioGRID) [PMID 29395067]; YBX1 (IntAct/BioGRID) [PMID 25497084, 33961781]; YIPF1 (IntAct) [PMID 22575643]; YKT6 (IntAct) [PMID 22575643]; YTHDC1 (BioGRID) [PMID 33961781]; YWHAH (IntAct) [PMID 22575643]; ZC3H11A (BioGRID) [PMID 33961781]; ZMAT5 (IntAct) [PMID 22575643]; ZNF768 (IntAct) [PMID 22575643]; ZNRD2 (BioGRID) [PMID 33961781]; ZRANB1 (BioGRID) [PMID 35944360].